GO term: peroxidase activity
Species: Escherichia coli K-12
Database: Gene Ontology annotations
Description: Catalysis of the reaction: a reduced substrate + ROOH = an oxidized substrate + ROH + H2O.
Identifier: GO:0004601
Synonyms: peroxidase reaction
Parent terms: is a antioxidant activity; is a oxidoreductase activity, acting on peroxide as acceptor
Child terms with annotated genes: catalase activity (4); cytochrome-c peroxidase activity (1); glutathione peroxidase activity (1); peroxiredoxin activity (6)
Aspect: molecular function
Evidence codes: IBA biological aspect of ancestor; IDA direct assay; IEA electronic annotation; IGI genetic interaction

Genes annotated directly (7):
- efeB (heme-containing peroxidase/deferrochelatase): enables, IDA PMID:16551627; IEA; IBA
- btuE (thioredoxin/glutathione peroxidase BtuE): enables, IEA
- yfeX (porphyrinogen peroxidase): enables, IDA PMID:22068980; IEA; IBA
- ahpC (alkyl hydroperoxide reductase, AhpC component): enables, IGI with katG PMID:11717276; IEA
- hcp (protein S-nitrosylase): enables, IDA PMID:16928682; IBA
- katG (catalase/hydroperoxidase HPI): enables, IDA PMID:10801338; IDA PMID:15280362; IDA PMID:2223011; IDA PMID:3886630; 1 more
- osmC (osmotically inducible peroxiredoxin OsmC): enables, IDA PMID:14627744; IEA

Further genes annotated to more specific terms (7):
ccp bcp adeD ccmC ahpF tpx katE
